GO term: single-strand break-containing DNA binding
Species: Danio rerio
Database: Gene Ontology annotations
Description: Binding to damaged DNA containing single-strand breaks (SSBs).
Identifier: GO:1990165
Synonyms: single-strand break-containing damaged DNA binding; SSB-containing DNA binding
Parent terms: is a damaged DNA binding
Aspect: molecular function
Evidence codes: IBA biological aspect of ancestor

Genes annotated directly (1):
- aptx (aprataxin): enables, IBA
